microRNA set: positive regulation of epithelial tube formation (GO:1905278)
Species: Mus musculus
Database: miEAA, GO Annotations indirect mature

microRNAs (21):
mmu-miR-29b-3p, mmu-miR-9-5p, mmu-miR-466f-3p, mmu-miR-20b-5p, mmu-miR-16-5p, mmu-miR-17-5p, mmu-miR-20a-5p, mmu-miR-329-3p, mmu-miR-362-3p, mmu-miR-106a-5p, mmu-miR-126a-3p, mmu-miR-146a-5p, mmu-miR-93-5p, mmu-miR-150-5p, mmu-miR-381-3p, mmu-miR-340-5p, mmu-miR-539-3p, mmu-miR-17-3p, mmu-miR-15a-5p, mmu-miR-466i-3p, mmu-miR-499-5p
